Compound: Metformin hydrochloride
Species: Homo sapiens
Database: DSigDB
Evidence: approved drug, ChEMBL activity

Targets (2):
- MTOR (mechanistic target of rapamycin kinase)
- PRKAA2 (protein kinase AMP-activated catalytic subunit alpha 2)
